aromatase activity
Homo sapiens, Harmonizome dataset GO Molecular Function Annotations 2015

Catalysis of the reduction of an aliphatic ring to yield an aromatic ring. (Gene Ontology, GO_0070330)

Link: http://amigo.geneontology.org/amigo/term/GO:0070330
Set type: molecular function

Genes (21):
- CYP19A1 (cytochrome P450 family 19 subfamily A member 1)
- CYP1A1 (cytochrome P450 family 1 subfamily A member 1)
- CYP1A2 (cytochrome P450 family 1 subfamily A member 2)
- CYP1B1 (cytochrome P450 family 1 subfamily B member 1)
- CYP2A13 (cytochrome P450 family 2 subfamily A member 13)
- CYP2A7 (cytochrome P450 family 2 subfamily A member 7)
- CYP2C18 (cytochrome P450 family 2 subfamily C member 18)
- CYP2C8 (cytochrome P450 family 2 subfamily C member 8)
- CYP2D6 (cytochrome P450 family 2 subfamily D member 6 (gene/pseudogene))
- CYP2F1 (cytochrome P450 family 2 subfamily F member 1)
- CYP2J2 (cytochrome P450 family 2 subfamily J member 2)
- CYP2S1 (cytochrome P450 family 2 subfamily S member 1)
- CYP2U1 (cytochrome P450 family 2 subfamily U member 1)
- CYP3A43 (cytochrome P450 family 3 subfamily A member 43)
- CYP3A5 (cytochrome P450 family 3 subfamily A member 5)
- CYP3A7 (cytochrome P450 family 3 subfamily A member 7)
- CYP4B1 (cytochrome P450 family 4 subfamily B member 1)
- CYP4F12 (cytochrome P450 family 4 subfamily F member 12)
- CYP4F8 (cytochrome P450 family 4 subfamily F member 8)
- CYP4X1 (cytochrome P450 family 4 subfamily X member 1)
- CYP4Z1 (cytochrome P450 family 4 subfamily Z member 1)
